Organism: Homo sapiens
Source: Rat Genome Database disease ontology annotations
Evidence codes: EXP inferred from experiment; IAGP association of genotype and phenotype

Genes annotated directly (1):
- ST3GAL3 (ST3 beta-galactoside alpha-2,3-sialyltransferase 3): EXP from CTD; IAGP from ClinVar; IAGP from OMIM; 1 more

Disease: autosomal recessive intellectual developmental disorder 12
An autosomal recessive intellectual developmental disorder that has material basis in homozygous mutation in the ST3GAL3 gene on chromosome 1p34.
Identifier: DOID:0081180
Synonyms: intellectual disability, autosomal recessive 12; mental retardation, autosomal recessive 12; MRT12
Parent terms: is a autosomal recessive intellectual developmental disorder
